Relations of Homo sapiens HSPA1A in MSigDB transcription factor motif sets, through Pathway Commons

HSPA1A has its expression controlled by HSF1 [PMID 20090934, 22496356]; HSF2; TFCP2.